Organism: Homo sapiens
Source: SynGO expert annotations, shown on human orthologs

Genes annotated directly (2):
- CHRNA7 (cholinergic receptor nicotinic alpha 7 subunit): (Intact tissue, Antibody, Electron Microscopy) PMID 11588172
- CLSTN1 (calsyntenin 1): (Intact tissue, Antibody, Electron Microscopy) PMID 11161476

Synaptic term: integral component of spine apparatus membrane
Identifier: GO:0099065
Parent terms: under spine apparatus membrane
